Organism: Drosophila melanogaster
Source: Gene Ontology annotations
Aspect: molecular function
Evidence codes: IDA direct assay; IEA electronic annotation

Genes annotated directly (1):
- cu (curled): enables, IDA PMID:31147539; IEA

GO term: NADPH phosphatase activity
Catalysis of the reaction: NADPH + H2O = NADH + hydrogenphosphate.
Identifier: GO:0102757
Parent terms: is a phosphatase activity
